Organism: Gallus gallus
Source: Gene Ontology annotations
Aspect: biological process
Evidence codes: IBA biological aspect of ancestor; IEA electronic annotation

Genes annotated directly (3):
- ABCD4 (ATP binding cassette subfamily D member 4): involved in, IBA
- ABCD3 (ATP binding cassette subfamily D member 3): involved in, IEA
- ABCD2 (ATP binding cassette subfamily D member 2): involved in, IBA

GO term: long-chain fatty acid import into peroxisome
The directed movement of a long-chain fatty acid into a peroxisome. A long-chain fatty acid has an aliphatic tail containing 13 to 22 carbons.
Identifier: GO:0015910
Synonyms: peroxisomal long-chain fatty acid import; peroxisomal long-chain fatty acid uptake
Parent terms: is a long-chain fatty acid transport; is a peroxisomal membrane transport; is a intracellular lipid transport; is a fatty acid transmembrane transport
